# GM1 gangliosidosis type 2

Organism: Drosophila melanogaster
Source: Alliance of Genome Resources disease annotations
Evidence codes: IEA electronic annotation

A GM1 gangliosidosis that is characterized by slowly progressive generalized neurodegeneration and mild skeletal changes, with onset between 7 months and 3 years of age.

Associated genes (2):
- Ect3 (Ectoderm-expressed 3): implicated via orthology, IEA based on GLB1 (Hsa)
- Gal (beta galactosidase): implicated via orthology, IEA based on GLB1 (Hsa)

Identifier: DOID:0080501
Synonyms: generalized GM1 gangliosidosis, juvenile type; generalized GM1 gangliosidosis, late-infantile type; generalized GM1 gangliosidosis, type 2; generalized GM1 gangliosidosis, type II; GM1G2; GM1-gangliosidosis, type II
Parent terms: is a GM1 gangliosidosis
